GO term: ascospore wall beta-glucan biosynthetic process
Species: Candida albicans SC5314
Database: Gene Ontology annotations
Description: The chemical reactions and pathways resulting in the formation of beta-glucans, compounds composed of glucose residues linked by beta-D-glucosidic bonds, found in the walls of ascospores.
Identifier: GO:0034412
Synonyms: ascospore wall beta-glucan anabolism; ascospore wall beta-glucan biosynthesis; ascospore wall beta-glucan formation; ascospore wall beta-glucan synthesis
Parent terms: is a ascospore wall beta-glucan metabolic process; is a fungal-type cell wall beta-glucan biosynthetic process
Aspect: biological process
Evidence codes: IEA electronic annotation

Genes annotated directly (1):
- PGA4 (1,3-beta-glucanosyltransferase): acts upstream of or within, IEA
